synaptic vesicle uncoating
Canis lupus familiaris, Gene Ontology annotations

The removal of the protein coat on a synaptic vesicle following the pinching step at the end of budding from the presynaptic membrane.

Identifier: GO:0016191
Synonyms: synaptic vesicle coat depolymerization; synaptic vesicle coat protein depolymerization
Parent terms: is a clathrin coat disassembly; part of synaptic vesicle endocytosis
Aspect: biological process
Evidence codes: IEA electronic annotation

Genes annotated directly (3):
- SH3GL1 (SH3 domain containing GRB2 like 1, endophilin A2): involved in, IEA
- DNAJC6 (DnaJ heat shock protein family (Hsp40) member C6): involved in, IEA
- SH3GL2 (SH3 domain containing GRB2 like 2, endophilin A1): involved in, IEA
